# Cd56 Bright Natural Killer (id:100)

Organism: Homo sapiens
Source: Enrichr library HuBMAP ASCT plus B augmented w RNAseq Coexpression
Set type: marker genes of a cell type
Resource: https://hubmapconsortium.github.io/ccf-asct-reporter/

Genes (100):
- TRBV6-2 (T cell receptor beta variable 6-2)
- GIMAP7 (GTPase, IMAP family member 7)
- CD7 (CD7 molecule)
- TRAV12-1 (T cell receptor alpha variable 12-1)
- SH2D1A (SH2 domain containing 1A)
- FASLG (Fas ligand)
- TRDV1 (T cell receptor delta variable 1)
- CD96 (CD96 molecule)
- SELL (selectin L)
- TRDC (T cell receptor delta constant)
- PYHIN1 (pyrin and HIN domain family member 1)
- GZMK (granzyme K)
- TRAV13-2 (T cell receptor alpha variable 13-2)
- TRBV19 (T cell receptor beta variable 19)
- FCRL6 (Fc receptor like 6)
- TRBC1 (T cell receptor beta constant 1)
- TRAV8-6 (T cell receptor alpha variable 8-6)
- TBX21 (T-box transcription factor 21)
- GZMA (granzyme A)
- KLRC4-KLRK1 (KLRC4-KLRK1 readthrough)
- CST7 (cystatin F)
- CD2 (CD2 molecule)
- GNLY (granulysin)
- TRAV17 (T cell receptor alpha variable 17)
- TRBV3-1 (T cell receptor beta variable 3-1)
- PTPRCAP (protein tyrosine phosphatase receptor type C associated protein)
- TRBV7-9 (T cell receptor beta variable 7-9)
- IL18RAP (interleukin 18 receptor accessory protein)
- TRAV13-1 (T cell receptor alpha variable 13-1)
- CD48 (CD48 molecule)
- PRF1 (perforin 1)
- TRAV1-2 (T cell receptor alpha variable 1-2)
- NCR3 (natural cytotoxicity triggering receptor 3)
- KLRB1 (killer cell lectin like receptor B1)
- XCL2 (X-C motif chemokine ligand 2)
- GZMM (granzyme M)
- TRAV8-2 (T cell receptor alpha variable 8-2)
- TRGC2 (T cell receptor gamma constant 2)
- TRAV9-2 (T cell receptor alpha variable 9-2)
- XCL1 (X-C motif chemokine ligand 1)
- LTB (lymphotoxin beta)
- IL2RG (interleukin 2 receptor subunit gamma)
- TRGV10 (T cell receptor gamma variable 10 (non-functional))
- GZMB (granzyme B)
- CD244 (CD244 molecule)
- TRBV6-5 (T cell receptor beta variable 6-5)
- ZNF683 (zinc finger protein 683)
- CTSW (cathepsin W)
- LCK (LCK proto-oncogene, Src family tyrosine kinase)
- TRAV12-3 (T cell receptor alpha variable 12-3)
- GPR171 (G protein-coupled receptor 171)
- TNFSF8 (TNF superfamily member 8)
- S1PR4 (sphingosine-1-phosphate receptor 4)
- CD5 (CD5 molecule)
- P2RY10 (P2Y receptor family member 10)
- TRBV7-8 (T cell receptor beta variable 7-8)
- GRAP2 (GRB2 related adaptor protein 2)
- TRBV4-1 (T cell receptor beta variable 4-1)
- TRAT1 (T cell receptor associated transmembrane adaptor 1)
- TRAV19 (T cell receptor alpha variable 19)
- IL2RB (interleukin 2 receptor subunit beta)
- JAML (junction adhesion molecule like)
- TRBV5-6 (T cell receptor beta variable 5-6)
- TRBV5-4 (T cell receptor beta variable 5-4)
- TRAV29DV5 (T cell receptor alpha variable 29/delta variable 5)
- TRBV6-1 (T cell receptor beta variable 6-1)
- TRBV2 (T cell receptor beta variable 2)
- TRBV20-1 (T cell receptor beta variable 20-1)
- UBASH3A (ubiquitin associated and SH3 domain containing A)
- CD40LG (CD40 ligand)
- CD52 (CD52 molecule)
- TRAV4 (T cell receptor alpha variable 4)
- DOK2 (docking protein 2)
- TRBV18 (T cell receptor beta variable 18)
- CXCR3 (C-X-C motif chemokine receptor 3)
- TRBV29-1 (T cell receptor beta variable 29-1)
- IGHV1OR15-1 (immunoglobulin heavy variable 1/OR15-1 (non-functional))
- TRBV27 (T cell receptor beta variable 27)
- ICOS (inducible T cell costimulator)
- CD3E (CD3 epsilon subunit of T-cell receptor complex)
- TRAC (T cell receptor alpha constant)
- CD8B (CD8 subunit beta)
- TRBV7-2 (T cell receptor beta variable 7-2)
- SIRPG (signal regulatory protein gamma)
- CD247 (CD247 molecule)
- CD8A (CD8 subunit alpha)
- TRAV12-2 (T cell receptor alpha variable 12-2)
- KLRF1 (killer cell lectin like receptor F1)
- NKG7 (natural killer cell granule protein 7)
- TIGIT (T cell immunoreceptor with Ig and ITIM domains)
- TRBV9 (T cell receptor beta variable 9)
- CD3D (CD3 delta subunit of T-cell receptor complex)
- TRAV26-1 (T cell receptor alpha variable 26-1)
- TRBV5-1 (T cell receptor beta variable 5-1)
- THEMIS (thymocyte selection associated)
- TRAV14DV4 (T cell receptor alpha variable 14/delta variable 4)
- CLIC3 (CLIC family member 3)
- TRAV21 (T cell receptor alpha variable 21)
- GZMH (granzyme H)
- ZAP70 (zeta chain of T cell receptor associated protein kinase 70)
